Organism: Rattus norvegicus
Source: Rat Genome Database Pathway Ontology annotations
Evidence codes: IEA electronic annotation; IMP mutant phenotype

Genes annotated directly (1):
- Pik3c3: IMP PMID:12244116; IEA from KEGG

Genes annotated directly: IEA from KEGG (73):
- Pik3r5 (phosphoinositide-3-kinase, regulatory subunit 5)
- Plcb2 (phospholipase C, beta 2)
- Dgka (diacylglycerol kinase, alpha)
- Dgkd (diacylglycerol kinase, delta)
- Inpp5d (inositol polyphosphate-5-phosphatase D)
- Pip4k2c (phosphatidylinositol-5-phosphate 4-kinase type 2 gamma)
- Synj2 (synaptojanin 2)
- Plcg2 (phospholipase C, gamma 2)
- Cds1 (CDP-diacylglycerol synthase 1)
- Inpp5a (inositol polyphosphate-5-phosphatase A)
- Pi4ka (phosphatidylinositol 4-kinase alpha)
- Inppl1 (inositol polyphosphate phosphatase-like 1)
- Calml3 (calmodulin-like 3)
- Plce1 (phospholipase C, epsilon 1)
- Pik3cb (phosphatidylinositol-4,5-bisphosphate 3-kinase, catalytic subunit beta)
- Calm2 (calmodulin 2)
- Impa2 (inositol monophosphatase 2)
- Calm1 (calmodulin 1)
- Inpp4a (inositol polyphosphate-4-phosphatase type I A)
- Itpkb (inositol-trisphosphate 3-kinase B)
- Itpk1 (inositol-tetrakisphosphate 1-kinase)
- Pik3ca (phosphatidylinositol-4,5-bisphosphate 3-kinase, catalytic subunit alpha)
- Pip4k2a (phosphatidylinositol-5-phosphate 4-kinase type 2 alpha)
- Inpp5j (inositol polyphosphate-5-phosphatase J)
- Prkca (protein kinase C, alpha)
- Plcd3 (phospholipase C, delta 3)
- Plcg1 (phospholipase C, gamma 1)
- Ippk (inositol-pentakisphosphate 2-kinase)
- Pik3cd (phosphatidylinositol-4,5-bisphosphate 3-kinase, catalytic subunit delta)
- Dgkb (diacylglycerol kinase, beta)
- Plcd1 (phospholipase C, delta 1)
- Dgkq (diacylglycerol kinase, theta)
- Synj1 (synaptojanin 1)
- Plcb3 (phospholipase C beta 3)
- Impa1 (inositol monophosphatase 1)
- Pikfyve (phosphoinositide kinase, FYVE-type zinc finger containing)
- Cds2 (CDP-diacylglycerol synthase 2)
- Inpp5b (inositol polyphosphate-5-phosphatase B)
- Plcb4 (phospholipase C, beta 4)
- Itpka (inositol-trisphosphate 3-kinase A)
- Pik3c2g (phosphatidylinositol-4-phosphate 3-kinase, catalytic subunit type 2 gamma)
- Plcd4 (phospholipase C, delta 4)
- Itpr2 (inositol 1,4,5-trisphosphate receptor, type 2)
- Ocrl (OCRL, inositol polyphosphate-5-phosphatase)
- Calml5 (calmodulin-like 5)
- Sec16a (SEC16 homolog A, endoplasmic reticulum export factor)
- Prkcg (protein kinase C, gamma)
- Pten (phosphatase and tensin homolog)
- Dgki (diacylglycerol kinase, iota)
- Pip5k1c (phosphatidylinositol-4-phosphate 5-kinase type 1 gamma)
- Plcb1 (phospholipase C beta 1)
- Cdipt (CDP-diacylglycerol--inositol 3-phosphatidyltransferase)
- Itpr1 (inositol 1,4,5-trisphosphate receptor, type 1)
- Inpp4b (inositol polyphosphate-4-phosphatase type II B)
- Pip5k1b (phosphatidylinositol-4-phosphate 5-kinase type 1 beta)
- Plcz1 (phospholipase C, zeta 1)
- Pik3r2 (phosphoinositide-3-kinase regulatory subunit 2)
- Inpp5k (inositol polyphosphate-5-phosphatase K)
- Pip5k1a (phosphatidylinositol-4-phosphate 5-kinase, type 1, alpha)
- Inpp1 (inositol polyphosphate-1-phosphatase)
- Pi4k2b (phosphatidylinositol 4-kinase type 2 beta)
- Pik3r3 (phosphoinositide-3-kinase regulatory subunit 3)
- Pi4kb (phosphatidylinositol 4-kinase beta)
- Pik3c2a (phosphatidylinositol-4-phosphate 3-kinase, catalytic subunit type 2 alpha)
- Itpr3 (inositol 1,4,5-trisphosphate receptor, type 3)
- Pi4k2a (phosphatidylinositol 4-kinase type 2 alpha)
- Pip4k2b (phosphatidylinositol-5-phosphate 4-kinase type 2 beta)
- Prkcb (protein kinase C, beta)
- Pik3c2b (phosphatidylinositol-4-phosphate 3-kinase, catalytic subunit type 2 beta)
- Pik3r1 (phosphoinositide-3-kinase regulatory subunit 1)
- Dgkz (diacylglycerol kinase zeta)
- Calm3 (calmodulin 3)
- Dgkg (diacylglycerol kinase, gamma)

Further genes annotated to more specific terms (79):
Pgr, Akt2, Gsk3b, Ywhae, Rhoa, Hif1a, Arf6, Sp1, Yes1, Vegfa, Blk, Mapkap1, Akt3, Chuk, Hsp90aa1, Kpna1, Fyn, Hras, Adap1, Map3k5, Cdkn1b, Ywhab, Ywhag, Pik3cg, Mlst8,
Ppp2r2a, Itk, Plekha1, Ywhaq, Nras, Tbc1d4, Ywhah, Lck, Prkaca, Phlpp2, Blnk, Lyn, Dapp1, Akt1, Sgk1, Src, Esr1, Phlpp1, Cyth1, Prkdc, Pdpk1, Syk, Cyth3, Foxo3, Ppp2ca,
Fgr, Gsk3a, Rap1a, Slc2a4, Ckb, Plekha2, Ppp2r1a, Cdkn1a, Zap70, Arf5, Arf1, Insr, Ywhaz, Ppp2cb, Mtor, Rac1, Bad, Arap3, Pik3r6, Raf1, Rictor, Btk, Foxo1, Foxo4, Hck,
Cyth2, Casp9, Sfn, Ppp2r1b

Pathway: phosphatidylinositol 3-kinase signaling pathway
Phosphatidylinositol kinases represent a family of lipid kinases that phosphorylate the 3' position of the inositol ring in target substrates. They are grouped into three classes: class I, further subdivided into subclass A and B, class II and class III. By far the best known and characterized is class I, particularly IA that signals downstream of receptor tyrosine kinases and engages the Akt family of kinases.
Identifier: PW:0000595
Parent terms: is a signaling pathway involving second messengers
Child terms with annotated genes: altered phosphatidylinositol 3-kinase signaling pathway (5); phosphatidylinositol 3-kinase class I signaling pathway (91)
